# RP1-90L6.2

Organism: Homo sapiens
Source: miEAA, NPInter mature

microRNAs (4):
- hsa-miR-129-5p
- hsa-miR-296-3p
- hsa-miR-384
- hsa-miR-494-3p
